# infantile onset multisystem autoimmune disease 1

Organism: Homo sapiens
Source: Alliance of Genome Resources disease annotations
Evidence codes: IAGP association of genotype and phenotype

An infantile onset multisystem autoimmune disease characterized by early childhood onset of a spectrum of autoimmune disorders affecting multiple organs that has material basis in heterozygous gain of function mutation in the STAT3 gene on chromosome 17q21.

Associated genes (1):
- STAT3 (signal transducer and activator of transcription 3): implicated, IAGP

Identifier: DOID:0061160
Synonyms: ADMIO1; STAT3-related early-onset multisystem autoimmune disease
Parent terms: is a autosomal dominant disease; is a infantile onset multisystem autoimmune disease
